GO term: steroid 11-beta-monooxygenase activity
Species: Macaca mulatta
Database: Gene Ontology annotations
Description: Catalysis of the reaction: a steroid + reduced adrenal ferredoxin + O2 = an 11-beta-hydroxysteroid + oxidized adrenal ferredoxin + H2O.
Identifier: GO:0004507
Synonyms: steroid 11-beta-hydroxylase activity
Parent terms: is a steroid hydroxylase activity; is a oxidoreductase activity, acting on paired donors, with incorporation or reduction of molecular oxygen, reduced iron-sulfur protein as one donor, and incorporation of one atom of oxygen
Aspect: molecular function
Evidence codes: IBA biological aspect of ancestor; IEA electronic annotation

Genes annotated directly (2):
- CYP11B1 (cytochrome P450 family 11 subfamily B member 1): enables, IBA; IEA
- CYP11B2 (cytochrome P450 family 11 subfamily B member 2): enables, IBA; IEA
